# PMC9569368-41419 2022 5314 MOESM4 ESM.xlsx-H3K27ac Down 2-fold-Unnamed 10

Organism: Homo sapiens
Source: Enrichr library Rummagene signatures
Set type: gene sets mined from supplementary tables of open-access papers
Resource: https://rummagene.com/

Labelled down (525):
ABCC4, ACO1, ACOX2, ACTC1, ADAM12, ADAMTS20, ADAMTS3, ADAMTS6, ADCYAP1R1, ADGRB2, ADGRB3, ADGRL2, AFF1, AGFG1, AHCYL1, AKAP12, AKAP13, ALOXE3, ALPK1, ANG, ANK2, ANKRD29, ANKRD55, ANKRD7, ANO5,
ANTXR2, ANXA1, ARFGAP2, ARHGAP15, ARHGAP24, ARHGAP6, ARHGEF3, ARID5B, ARL14EP, ARPC3, ARRDC3, ASAP1, ASTN2, ATF7, ATG4C, ATOH1, ATOH8, ATP2C1, ATP6V1G3, B3GALT2, BAHCC1, BAIAP2, BAMBI, BBS9, BCAR1,
BCHE, BCL2, BICD1, BMP7, BMPR1B, BTBD16, BUB3, C6, C7, CACNA2D1, CACNG1, CACNG4, CAMKMT, CBFA2T2, CBR4, CCDC68, CD180, CD200R1, CD200R1L, CD36, CDC42EP2, CDC42EP3, CDH17, CDH2, CDH7,
CDK15, CDK6, CENPW, CEP85L, CFC1, CFC1B, CGNL1, CHCHD6, CHD7, CHGB, CHL1, CHN1, CHRFAM7A, CHRM2, CHRNA7, CNKSR3, CNTN1, CNTN4, CNTNAP3, CNTNAP3B, CNTNAP3C, COBLL1, COL11A1, CPEB4, CPED1,
CPNE8, CPQ, CRACD, CRACDL, CRB1, CREB3L2, CREB5, CRY1, CRYGS, CTNNBL1, CUL3, CUX1, CYB561, CYRIA, CYSTM1, CYTH3, CYYR1, DACH1, DBX1, DCLK1, DCLK3, DDR2, DENND1B, DKK2, DLC1,
DNAH8, DNAJC1, DNAJC6, DOK5, DPYS, DPYSL3, DPYSL5, DSCAML1, DST, DUSP6, DYNC1I1, EDIL3, EDN3, EEF2KMT, EFNB1, ELMO1, ELOVL6, EPB41L4A, EPM2A, ERC2, ERCC6L2, ERG28, ESRRB, ESRRG, ETV1,
ETV5, ETV6, FAM170B, FAM171A1, FAM204A, FAM53A, FAM76B, FAM86B1, FAM86B2, FAR2, FAT3, FBLN2, FBN1, FBXL17, FERMT2, FGF14, FGF18, FGGY, FHIT, FIBIN, FLRT3, FOXB1, FOXC1, FOXP1, FREM1,
FRMD4A, FSCN1, FYN, GAB2, GAB4, GABRR3, GALNT17, GATA2, GATA3, GCH1, GFRA3, GHITM, GLS, GNA12, GNAQ, GNG12, GPC5, GPD2, GPX5, GRIA4, GRIK2, GRK5, HACE1, HAND1, HAPLN1,
HDAC9, HGF, HHAT, HIPK2, HIRA, HK2, HLCS, HMGCR, HS6ST2, HSD17B12, ICA1, ICE1, IFI44L, IFIT2, IGFBPL1, IKZF2, IL12B, IL7, ISOC1, ITGB3, ITM2C, ITPR2, JDP2, JPH2, KANK4,
KAT6B, KCNAB1, KCNB1, KCNIP4, KCNJ1, KCTD1, KIAA0586, KIAA0825, KIAA1549, KIF16B, KIF26A, KITLG, KLF12, KLHL32, KRR1, KRTAP5-10, KRTAP5-2, KRTAP5-5, KRTAP5-7, LARP1, LIMD2, LINGO2, LMBR1, LMCD1, LNPK,
LPAR1, LRATD1, LRCH1, LRGUK, LRP1B, LRP5, LRRC43, LRRC4C, LRRN3, LSM5, LUM, LUZP2, LYZL1, LYZL2, MAGI1, MALRD1, MAMDC2, MAN2A1, MAP2, MAP4K4, MARCHF3, MAST2, MBL2, MC4R, MDFIC2,
MECOM, MICAL2, MMD, MN1, MRPS28, MSI2, MTCL1, MTSS1, MYLIP, MZT1, NCALD, NCF2, NDRG1, NDST4, NEBL, NEFL, NEK11, NELL1, NEUROG2, NFASC, NFIB, NHS, NOC2L, NOD1, NOL11,
NOP56, NOX3, NPFFR2, NPTX2, NPY, NR5A2, NRCAM, NRSN1, NSRP1, NSUN3, NT5C1A, NTRK1, NUDT12, NUDT2, NXPE2, NXPH1, ODF1, OLIG3, OPRD1, OPRM1, OR4D10, OSBPL9, OTUD7A, OXCT1, PACRG,
PAG1, PALLD, PAPPA, PARVA, PARVB, PAX2, PCBP3, PCDH15, PCDH18, PDE10A, PDE4D, PDE7B, PDLIM3, PDZD2, PDZRN3, PHTF2, PI15, PIK3R1, PKHD1, PLAC1, PLCB4, PLD5, PMFBP1, POC5, POPDC2,
POU5F2, PPFIBP1, PPIC, PPP3R1, PRL, PRLHR, PRMT6, PROX1, PRR5L, PSAT1, PSMB7, PTCHD4, PTN, PTPRC, PTPRR, PUM2, R3HDM2, RAB27A, RAB28, RAB39A, RALGPS1, RAP2A, RAPGEF1, RAPGEF4, RARB,
RASSF10, RBFOX2, RERE, RERG, REV1, RGS13, RGS9, RHOB, RIMBP2, RIMS2, RIPOR3, RNF150, RNF152, RNF32, RNF34, RNLS, ROBO1, RPS6KC1, RSU1, RUVBL1, RXFP2, SATB1, SCEL, SDK1, SDK2,
SEM1, SEMA3A, SEMA3C, SEMA3E, SERINC5, SERPINI1, SETBP1, SETMAR, SFMBT2, SGCD, SGSM1, SHMT2, SHQ1, SIPA1L1, SIPA1L2, SLC24A2, SLC25A51, SLC25A52, SLC30A10, SLC35B3, SLC37A3, SLF1, SMPD3, SMYD2, SMYD3,
SNAP91, SNRNP35, SORBS2, SORCS1, SORL1, SOX14, SOX9, SPATA31A1, SPATA31A3, SPATA31A5, SPATA31A6, SPATA31A7, SPATA31C1, SPATA31C2, SPATA31E1, SPATS1, SPINK8, SS18, SSH1, SSUH2, SSX2IP, ST3GAL6, ST6GAL1, ST6GAL2, STC2,
STT3B, SULF2, SUMF1, SUSD4, SVIL, SVOPL, SWAP70, TACC2, TANC1, TARS1, TAS2R1, TBC1D5, TCF7L2, TET2, TFAP2B, TGFB3, THY1, TIAM1, TIAM2, TLE3, TLE4, TLX3, TM4SF4, TMC2, TMCO5A,
TMEM100, TMEM108, TMEM11, TMEM163, TMEM176B, TMEM38B, TMEM9, TMOD3, TMX1, TNFRSF19, TNN, TOP1, TOX2, TRAF6, TRERF1, TRIB2, TRIM2, TRIM29, TRIM36, TRPS1, TSPAN8, TSTD2, TUBA3C, TUBA3D, TUBG2,
TUBGCP3, TWIST1, UBE2E1, UPF1, USH2A, VASH1, VCAN, VGLL4, VSNL1, VWDE, ZBBX, ZBTB20, ZC3H11A, ZC3H11B, ZCCHC14, ZFP64, ZFPM2, ZFR2, ZIC3, ZMAT4, ZNF536, ZNF704, ZNF706, ZNF804A, ZPLD1

Study: PMC9569368
